# lamina

Organism: Homo sapiens
Source: Harmonizome dataset GeneRIF Biological Term Annotations
Set type: biological term
Association: gene-biological term associations from literature-supported statements describing functions of genes
Measurement: association by literature curation

Genes (78):
- IL10 (interleukin 10)
- IFNG (interferon gamma)
- ITGA6 (integrin subunit alpha 6)
- CCR9 (C-C motif chemokine receptor 9)
- LMNA (lamin A/C)
- TMPO (thymopoietin)
- IL17A (interleukin 17A)
- IL15 (interleukin 15)
- OPRM1 (opioid receptor mu 1)
- STAT4 (signal transducer and activator of transcription 4)
- MAPKBP1 (mitogen-activated protein kinase binding protein 1)
- TGFA (transforming growth factor alpha)
- SERPINE1 (serpin family E member 1)
- TOR1AIP1 (torsin 1A interacting protein 1)
- GJA1 (gap junction protein alpha 1)
- MMP2 (matrix metallopeptidase 2)
- MBL2 (mannose binding lectin 2)
- AGRN (agrin)
- ACHE (acetylcholinesterase (Yt blood group))
- BIRC5 (baculoviral IAP repeat containing 5)
- TNFSF13 (TNF superfamily member 13)
- NOTCH1 (notch receptor 1)
- SUN1 (Sad1 and UNC84 domain containing 1)
- LOXL1 (lysyl oxidase like 1)
- TGFB1 (transforming growth factor beta 1)
- DEFB1 (defensin beta 1)
- PRR14 (proline rich 14)
- CX3CR1 (C-X3-C motif chemokine receptor 1)
- CD28 (CD28 molecule)
- CCL20 (C-C motif chemokine ligand 20)
- CALB2 (calbindin 2)
- LMNB1 (lamin B1)
- LYVE1 (lymphatic vessel endothelial hyaluronan receptor 1)
- MMP9 (matrix metallopeptidase 9)
- HEPH (hephaestin)
- VIM (vimentin)
- RARG (retinoic acid receptor gamma)
- TNFSF15 (TNF superfamily member 15)
- HSPA5 (heat shock protein family A (Hsp70) member 5)
- LMNB2 (lamin B2)
- FOXP3 (forkhead box P3)
- UBE2I (ubiquitin conjugating enzyme E2 I)
- TLR2 (toll like receptor 2)
- NOD2 (nucleotide binding oligomerization domain containing 2)
- SOD2 (superoxide dismutase 2)
- COL6A6 (collagen type VI alpha 6 chain)
- MKI67 (marker of proliferation Ki-67)
- RAG1 (recombination activating 1)
- CD8A (CD8 subunit alpha)
- FN1 (fibronectin 1)
- PPP1CA (protein phosphatase 1 catalytic subunit alpha)
- IL18 (interleukin 18)
- CD86 (CD86 molecule)
- NFATC1 (nuclear factor of activated T cells 1)
- TNFRSF13B (TNF receptor superfamily member 13B)
- PTCRA (pre T cell antigen receptor alpha)
- BANF1 (barrier to autointegration nuclear assembly factor 1)
- HGF (hepatocyte growth factor)
- COL1A1 (collagen type I alpha 1 chain)
- TREM1 (triggering receptor expressed on myeloid cells 1)
- COL6A1 (collagen type VI alpha 1 chain)
- MMP3 (matrix metallopeptidase 3)
- PLAU (plasminogen activator, urokinase)
- ICOS (inducible T cell costimulator)
- RXFP1 (relaxin family peptide receptor 1)
- NOS2 (nitric oxide synthase 2)
- EMD (emerin)
- NDEL1 (nudE neurodevelopment protein 1 like 1)
- TLR4 (toll like receptor 4)
- MTHFR (methylenetetrahydrofolate reductase)
- ITGAE (integrin subunit alpha E)
- GREM1 (gremlin 1, DAN family BMP antagonist)
- AICDA (activation induced cytidine deaminase)
- CRHR1 (corticotropin releasing hormone receptor 1)
- ELN (elastin)
- TNFRSF17 (TNF receptor superfamily member 17)
- LGALS3 (galectin 3)
- DEFA5 (defensin alpha 5)
